Disease: myoclonic dystonia
Species: Homo sapiens
Database: Rat Genome Database disease ontology annotations
Description: A dystonia that is characterized by myoclonic jerks affecting mostly proximal muscles and dystonia, usually torticollis or writer's cramp, that typically responds to alcohol and has onset in the first or second decade of life.
Identifier: DOID:0090033
Synonyms: alcohol-responsive dystonia; hereditary essential myoclonus; myoclonus-dystonia; myoclonus-dystonia syndrome
Parent terms: is a dystonia
Child terms with annotated genes: myoclonic dystonia 34 (1); myoclonic dystonia 11 (1); myoclonic dystonia 26 (1)
Evidence codes: EXP inferred from experiment; IAGP association of genotype and phenotype

Genes annotated directly (2):
- KCTD17 (potassium channel tetramerization domain containing 17): EXP from CTD
- SGCE (sarcoglycan epsilon): EXP from CTD; IAGP from ClinVar PMID:25741868

Further genes annotated to more specific terms (1):
- KCNN2 (potassium calcium-activated channel subfamily N member 2)
